# hydroxymethyl-, formyl- and related transferase activity

Organism: Pseudomonas aeruginosa PAO1
Source: Gene Ontology annotations
Aspect: molecular function
Evidence codes: IEA electronic annotation

Catalysis of the transfer of a hydroxymethyl- or formyl group from one compound (donor) to another (acceptor).

Genes annotated directly (2):
- arnA (bifunctional UDP-glucuronic acid decarboxylase/UDP-4-amino-4-deoxy-L-arabinose formyltransferase): enables, IEA
- purT (phosphoribosylglycinamide formyltransferase): enables, IEA

Further genes annotated to more specific terms (11):
glyA2, glyA1, purH, glyA3, pvdF, PA1598, gcvT, purN, panB2, gcvT2, fmt

Identifier: GO:0016742
Parent terms: is a transferase activity, transferring one-carbon groups
Child terms with annotated genes: 3-methyl-2-oxobutanoate hydroxymethyltransferase activity (2); aminomethyltransferase activity (2); glycine hydroxymethyltransferase activity (3); methionyl-tRNA formyltransferase activity (1); phosphoribosylaminoimidazolecarboxamide formyltransferase activity (1); phosphoribosylglycinamide formyltransferase activity (3); UDP-4-amino-4-deoxy-L-arabinose formyltransferase activity (1)
